Organism: Homo sapiens
Source: Human Phenotype Ontology gene annotations
Further genes annotated only to more specific terms: 930

Genes with this phenotype in their diseases (1):
- TBL1XR1 (TBL1X/Y related 1): Pierpont syndrome (ORPHA:487825, frequent)

Phenotype: Atrophy/Degeneration affecting the central nervous system
Identifier: HP:0007367
Synonyms: Atrophy/Degeneration affecting the CNS
Parent terms: is a Morphological central nervous system abnormality
Child terms with annotated genes: Neurodegeneration (84); Neuronal loss in central nervous system (42); Central nervous system degeneration (4); Atrophy/Degeneration involving the spinal cord (24); Atrophy/Degeneration affecting the brainstem (38); Atrophy/Degeneration involving the corticospinal tracts (42); Motor neuron atrophy (70); Increased cerebral lipofuscin (10); Brain atrophy (839); Senile plaques (11)
